# EPIBATIDINE

Organism: Homo sapiens
Source: Probes & Drugs

Targets (9):
- ALDH1A1 (aldehyde dehydrogenase 1 family member A1): biochemical pActivity 4.45
- CHRNA3 (cholinergic receptor nicotinic alpha 3 subunit): biochemical pActivity 9.42; cellular pActivity 6.16
- CHRNA4 (cholinergic receptor nicotinic alpha 4 subunit): biochemical pActivity 10.47
- CHRNA7 (cholinergic receptor nicotinic alpha 7 subunit): biochemical pActivity 8.31; cellular pActivity 7.4
- CHRNB2 (cholinergic receptor nicotinic beta 2 subunit): biochemical pActivity 10.47
- CHRNB4 (cholinergic receptor nicotinic beta 4 subunit): biochemical pActivity 9.42; cellular pActivity 6.16
- KMT2A (lysine methyltransferase 2A): biochemical pActivity 4.4
- MEN1 (menin 1): biochemical pActivity 4.4
- NACHRALPHA5: biochemical pActivity 5.55
